Organism: Drosophila melanogaster
Source: Gene Ontology annotations
Aspect: biological process
Evidence codes: IMP mutant phenotype

Genes annotated directly (1):
- mir-314 (mir-314 stem loop): involved in, IMP PMID:26590872

Further genes annotated to more specific terms (1):
- Blm (Bloom syndrome helicase)

GO term: negative regulation of double-strand break repair
Any process that stops, prevents or reduces the frequency, rate or extent of double-strand break repair.
Identifier: GO:2000780
Parent terms: is a negative regulation of DNA repair; is a regulation of double-strand break repair
Regulates: negatively regulates double-strand break repair
Child terms with annotated genes: negative regulation of double-strand break repair via single-strand annealing (1)
